smooth muscle tissue development
Mus musculus, Gene Ontology annotations

The process whose specific outcome is the progression of smooth muscle over time, from its formation to the mature structure.

Identifier: GO:0048745
Parent terms: is a muscle tissue development
Child terms with annotated genes: aorta smooth muscle tissue morphogenesis (6); lung smooth muscle development (2); ureter smooth muscle development (3); kidney smooth muscle tissue development (3)
Aspect: biological process
Evidence codes: IBA biological aspect of ancestor; IDA direct assay; IEA electronic annotation; IGI genetic interaction; IMP mutant phenotype; ISO sequence orthology

Genes annotated directly (22):
- Zfand5 (zinc finger, AN1-type domain 5): acts upstream of or within, IMP PMID:17143286
- Nf1 (neurofibromin 1): acts upstream of or within, IMP (results in development of stomach) PMID:7926784
- Eng (endoglin): involved in, IMP PMID:10348742
- Tshz3 (teashirt zinc finger family member 3): acts upstream of or within, IMP PMID:18776146
- Ptch1 (patched 1): involved in, IEA
- Tiparp (TCDD-inducible poly(ADP-ribose) polymerase): acts upstream of or within, IMP PMID:17143286
- Fosl2 (fos-like antigen 2): acts upstream of or within, IDA PMID:30233597
- Fabp1 (fatty acid binding protein 1, liver): acts upstream of or within, IMP (occurs in intestine) PMID:31905021
- Shh (sonic hedgehog signaling molecule): involved in, IEA
- Pdgfrb (platelet derived growth factor receptor, beta polypeptide): acts upstream of or within, IMP PMID:17143286
- Schip1 (schwannomin interacting protein 1): acts upstream of or within, IMP (results in development of smooth muscle tissue) PMID:17143286
- Tfap2b (transcription factor AP-2 beta): involved in, IMP (part of ductus arteriosus closure) PMID:18635823
- Dlg1 (discs large MAGUK scaffold protein 1): acts upstream of or within, IMP (results in development of ureter) PMID:17172448
- Bmp4 (bone morphogenetic protein 4): involved in, IMP PMID:12631064; IEA
- Zfp950 (zinc finger protein 950): acts upstream of or within, IMP PMID:17143286
- Foxp1 (forkhead box P1): acts upstream of or within, IGI with Foxp2 (results in development of esophagus) PMID:17428829
- Npr2 (natriuretic peptide receptor 2): involved in, IMP PMID:32901096
- Stra6 (stimulated by retinoic acid gene 6): involved in, ISO
- Ihh (Indian hedgehog): acts upstream of or within, IMP PMID:10821773
- Foxp2 (forkhead box P2): acts upstream of or within, IGI with Foxp1 (results in development of esophagus) PMID:17428829 | involved in, IBA
- Smo (smoothened, frizzled class receptor): involved in, IEA
- Itga8 (integrin alpha 8): involved in, IMP PMID:21335239

Further genes annotated to more specific terms (11):
Mir145a Sox9 Mylk Pkd2 Osr1 Col3a1 Srf Prox1 Six1 Efemp2 Mir143
